Gene list: acetylcholine binding
Species: Homo sapiens
Database: Harmonizome dataset GO Molecular Function Annotations 2025
Description: Interacting selectively and non-covalently with acetylcholine, an acetic acid ester of the organic base choline that functions as a neurotransmitter, released at the synapses of parasympathetic nerves and at neuromuscular junctions. (Gene Ontology, GO_0042166)
Link: http://amigo.geneontology.org/amigo/term/GO:0042166
Set type: molecular function
Association: gene-molecular function associations from curated gene annotations
Measurement: association by literature curation

Genes (8):
ACHE, CHRFAM7A, CHRM3, CHRNA1, CHRNA3, CHRNA4, CHRNB1, CHRNB2
